Organism: Schizosaccharomyces pombe
Source: PomBase single-locus phenotype annotations

Genes whose perturbation gives this phenotype (1):
- clr4 (histone lysine H3-K9 methyltransferase (Suv39) Clr4): clr4-F449Y (amino_acid_mutation, Not assayed or wild type, Chromatin immunoprecipitation experiment) PMID:28682306

Further genes annotated to more specific terms (32):
- abo1 (ATPase histone chaperone Abo1)
- ago1 (argonaute)
- amo1 (nuclear rim protein Amo1)
- caf1 (CCR4-NOT core DEDD family RNase subunit Caf1)
- cay1 (cactin)
- clr3 (class 2 histone deacetylase Clr3)
- dcr1 (dicer)
- dpb3 (DNA polymerase epsilon Dpb3)
- dpb4 (DNA polymerase epsilon subunit Dpb4)
- epe1 (Jmjc domain-containing protein Epe1)
- ers1 (RNA-silencing factor Ers1)
- hht1 (histone H3 h3.1)
- hht2 (histone H3 h3.2)
- hht3 (histone H3 h3.3)
- hrp3 (CHD family chromatin remodeller Hrp3)
- mcm2 (MCM DNA helicase complex subunit Mcm2)
- mlo3 (RNA-binding protein Mlo3)
- mot2 (CCR4-Not complex subunit Mot2)
- mrc1 (claspin)
- msc1 (Swr1 complex histone demethylase subunit Msc1)
- mst2 (histone acetyltransferase Mst2)
- pds5 (sister chromatid cohesion factor Pds5)
- pob3 (histone H2A-H2B chaperone, FACT complex subunit Pob3)
- raf1 (CLRC ubiquitin ligase complex WD repeat subunit Raf1/Dos1)
- rhp6 (ubiquitin-conjugating enzyme E2 2)
- rix1 (ribosome biogenesis protein Rix1)
- snf5 (SWI/SNF complex subunit Snf5)
- snf59 (SWI/SNF complex subunit Snf59)
- spt16 (histone H2A-H2B chaperone, FACT complex subunit Spt16)
- swi6 (heterochromatin (HP1) family chromodomain protein Swi6)
- tor1 (TORC2 serine/threonine protein kinase Tor1)
- ubc4 (ubiquitin-conjugating enzyme Ubc4)

Phenotype: decreased histone H3-K9 trimethylation during vegetative growth
A cellular process phenotype observed in the vegetative growth phase of the life cycle in which trimethylation of lysine at position 9 of histone H3 occurs to a lower extent than normal.
Identifier: FYPO:0000882
Synonyms: decreased histone H3 K9 trimethylation during vegetative growth; decreased histone H3K9 trimethylation during vegetative growth; decreased histone H3K9me3 during vegetative growth; decreased histone lysine H3 K9 trimethylation during vegetative growth; reduced histone H3-K9 trimethylation during vegetative growth
Parent terms: is a abnormal histone H3-K9 trimethylation during vegetative growth; is a decreased histone H3-K9 methylation during vegetative growth
Child terms with annotated genes: decreased histone H3-K9 trimethylation at centromere during vegetative growth (21); decreased histone H3-K9 trimethylation at subtelomeric heterochromatin during vegetative growth (8); decreased histone H3-K9 trimethylation at silent mating-type cassette during vegetative growth (17); decreased histone H3-K9 trimethylation at heterochromatin island at meiotic gene during vegetative growth (1)
